Gene set: MAPK Signaling Pathway(Homo sapiens)
Species: Homo sapiens
Database: Harmonizome dataset WikiPathways Pathways 2014
Link: http://www.wikipathways.org/instance/WP382_r79951
Set type: pathway

Genes (173):
ACVR1B, ACVR1C, AKT1, AKT2, AKT3, ARRB1, ARRB2, ATF2, ATF4, BDNF, BRAF, C11orf52, CASP1, CASP2, CASP3, CASP6, CASP7, CASP8, CASP9, CD14, CDC25B, CDC42, CRK, CRKL, DAXX,
DDIT3, DUSP1, DUSP10, DUSP4, DUSP5, DUSP6, DUSP7, ECSIT, EGF, EGFR, ELK1, FAS, FASLG, FGF4, FGFR1, FLNA, FOS, GADD45A, GCK, GNA12, GRB2, HSPA1A, HSPA1B, HSPA5, HSPA8,
HSPB1, HSPB2, IKBKB, IKBKG, IL1A, IL1B, IL1R1, IL1R2, JUN, JUND, KRAS, LAMTOR3, LOC100652777, LOC100996792, LRRK2, MAP2K1, MAP2K2, MAP2K3, MAP2K4, MAP2K5, MAP2K6, MAP2K7, MAP3K1, MAP3K11, MAP3K12,
MAP3K13, MAP3K2, MAP3K20, MAP3K4, MAP3K5, MAP3K6, MAP3K7, MAP3K8, MAP4K1, MAP4K3, MAP4K4, MAPK1, MAPK10, MAPK12, MAPK13, MAPK14, MAPK3, MAPK4, MAPK6, MAPK7, MAPK8, MAPK8IP3, MAPK9, MAPKAPK2, MAPKAPK5,
MAPT, MAX, MEF2C, MINK1, MKNK1, MOS, MRAS, MYC, NF1, NFATC1, NFKB1, NGF, NLK, NR4A1, NRAS, NTF4, NTRK1, PAK1, PAK2, PDGFB, PDGFRB, PLA2G10, PLA2G5, PPM1A, PPM1B,
PPP3CA, PPP3CB, PPP3CC, PPP3R1, PPP3R2, PPP5C, PRKACA, PRKCB, PRKCD, PRKCG, PRKCH, PRKCZ, PTPN5, PTPN7, PTPRR, RAC1, RAC2, RAF1, RAP1A, RAP1B, RASA1, RASA2, RASGRF2, RASGRP1, RASGRP4,
RPS6KA3, RPS6KA5, SH2D1A, SNORD14C, SNORD14D, SOS2, SRF, STK3, STMN1, TAB1, TAB2, TAOK1, TAOK2, TGFB1, TGFB2, TGFB3, TGFBR1, TGFBR2, TMEM37, TNF, TP53, TRAF2, TRAF6
